Organism: Homo sapiens
Source: GTRD 20.06 (part 7 of 8)
Method: at least one ChIP-seq meta-cluster of the factor in the promoter, -1000 to +100 bp from the transcription start site

Bound genes, continued:
DIP2A, NDUFA3P2, GMIP, PXT1, TCEANC2, TRGV7, HOXC4, TBXAS1, DCTN6, ID4, LINC02363, TCAF1, CASP3, ZNF239, GBP1P1, AP3S1, ENSG00000259734, CNTRL, EID2B, BNIP1, DCAF16, FCER2, GALNT12, CCM2L, CALM1,
WASHC2C, IFT70A, NR1H3, ZNF562, FBXW4, MAP4K4, MIR3665, MYO1A, EEF1AKMT2, NR1H2, ENSG00000283270, DCUN1D3, MAP2K3, NDFIP2, ZNF260, MIR6763, DDX10, ATP6V0E2-AS1, RNA5SP21, ZFYVE28, FTLP20, AKTIP, ARL16, ATP6V1G1P2, ENSG00000253991,
AC103925.1, AC012485.1, OR51S1, ENSG00000251011, NFU1, ENSG00000235415, HDAC5, SGMS2, MOSPD2, GAMT, PIPOX, APTR, RAD21L1, ENSG00000215146, PRPF19, HTR1B, B2M, PPP4R4, ULK4, SNX25, TRAK2, IL27RA, ATXN7L2, USF3, AL162386.2,
FGF11, TBX2, GRIN3B, LINC03009, ZNF799, RBBP8, CTSG, EYA1, CTXN2, TP53BP1, ENSG00000224001, ST3GAL6, SNORA72, HPN, AC099687.1, ENSG00000279482, GPR157, ENSG00000259109, RTF2, BIRC7, SLC26A3, AL589765.5, WTAPP1, MTHFSD, ENSG00000256206,
NBPF12, GEMIN6, LOC105369306, ENSG00000278896, KIF7, FADS1, ENSG00000271576, TRIB3, SNHG32, AL139280.1, MRPL24, MIR8058, BLOC1S1, INVS, ERICH6B, LCP1, ENSG00000253111, CDK11B, SACK1F, SH2D6, AC007556.1, MAB21L4, USP34, CAMK1G, BTG1,
MED10, UBAC2-AS1, ENSG00000217041, AC009118.2, MIER1, ALKBH1, UBQLN1, ZNF14, ENSG00000254119, ENSG00000214559, SUV39H1, GUCD1, CYP4F2, ATG16L2, ARMC10, MT-TK, VPS36, STK38L, DGCR11, AC106795.3, TGIF2-RAB5IF, AC009468.2, TTC36, CENPU, RNU6-1196P,
ENSG00000279334, PTPN1, CNIH3, GRIA4, CCDC15, MUC5AC, AC109992.2, IGSF6, SNORA56, RARS1, GSTO3P, MYL6B, PSMB10, SAP30L, CUL3, TMEM234, FCHSD1, ENSG00000237567, AP2B1, TRAPPC2L, ZNF747-DT, SEMA5A, SNRPD3, ECSIT, CMAS,
LONP2, UEVLD, EXD1, AC009806.1, MRPL21, ACSF2, KICS2, FERD3L, MAST4, REG1B, B3GALT1-AS1, SLC2A2, MND1, PITX1-AS1, AC135507.1, PPP1R1C, LOC105369908, ENSG00000256799, SLC22A17, RNU6-53P, PADI1, ENSG00000274836, AARD, GXYLT1P5, AP000894.3,
CDK20, TXNDC12, SLC25A39P2, NECAB2, ENSG00000260714, SWAP70, SUZ12, SEC23A-AS1, ENSG00000255427, MIR7-3, INSM2, COQ10A, RAB10, GFY, AC090220.1, UCKL1-AS1, RGS11, TRAF2, TNS1, GRIK5, TECPR1, CPD, CRTC1, ENSG00000256646, UBTF,
PALM, DAAM1, B3GNT8, MIR3943, TERT, NKAIN4, OR51A9P, AC011595.2, CTBS, TOR1A, ENSG00000269552, KIF13B, SRSF7, CCDC88C, KIF6, CYP26B1, AC008897.2, KLHDC4, CLK1, SNORA79B, SLC35A5, SMAD3, SLC25A5P1, APEH, CHRNE,
ENSG00000237276, FGD2, CTDNEP1, HTATSF1, RAB23, AC108063.1, TOLLIP, HELZ, ST6GALNAC6-1, AFG3L1P, ZNF649-AS1, UBE2R2, DHX34, GFAP, IFT56, ENSG00000256196, TYMSP2, KNTC1, PIK3R1, CLTC, MIR210, BCAS1, ENSG00000226468, RAD51AP1, TMED3,
DDX19B, ENSG00000251301, ENSG00000257119, VCPKMT, AL354733.2, KLF7, AC011468.5, EDAR, PART1, ENSG00000227775, TTLL5, PTDSS1, ENSG00000232608, AC022613.2, ENSG00000267188, AC124290.2, CCNB2, MIR4434, LMNB1, RPLP0, ENSG00000243287, LOC124900534, SNORA38, ZNF667-AS1, ENSG00000273252,
PRKAB1, LRRC8B, AL049569.1, PSMB2, SLF2, NSMCE1, USP40, PIH1D1, FAM204CP, ENSG00000283299, LMO3, SMARCE1, ENSG00000255139, RN7SL302P, RN7SL812P, MIR3199-2, LRRTM3, RGL2, ENSG00000253567, CCNDBP1, PLEKHG4, RNU6-541P, TRBV5-6, SREBF2, ENSG00000256966,
AL512274.1, LIMD2, IQCE, ENSG00000279441, LOC392196, RNVU1-21, TFAP4, GCNT2P1, ENSG00000272710, SERPIND1, TMEM143, ARRDC4, BLTP2, RPL26P5, C2CD5, COPZ1, MAFG, ZNF337-AS1, CACNA2D4, GPR6, ITGA1, AP003171.1, TARDBP, HAT1, CERS1,
HIF1AN, RNU6-141P, SPAG17, MYL11, RNF220, CD80, AL136172.1, TRPC6P7, ANKRD27, ENSG00000240970, IMMP1L, ERCC8, RN7SL135P, AMER3, NAA10, INPP5D, TUFM, NABP2, SLMAP, CALCOCO1, GNG10, TSPAN18, ENSG00000270957, COL20A1, IGHV3-30-2,
GAPDH, ENSG00000279483, USP18, SDCCAG8, NIN, DUS3L, NOXO1, ENSG00000260328, LOC105375992, AL358472.3, ATP5PDP1, LOC105274304, CMTM5, RPS2P15, ENSG00000271370, NCAPD3, MIR148B, CCDC149, LMF1, RNU6-740P, ASPH, MCM8-AS1, SNORD14, RETREG3, STAM-DT,
EEF1DP7, FERRY3, CEROX1, L3HYPDH, ELOCP18, ITGB1BP1, MIR4648, ENSG00000278959, N4BP2L2, CNPY2, MACROD1, OPA1, ANAPC15, RNU6-549P, LINC02003, ITGB1-DT, AC104758.4, LINC01818, RN7SL499P, AC124067.4, ENSG00000261832, AC004477.3, RPL37P5, OSBPL6, KRT10,
RFWD3, EME1, ENSG00000230526, EP300, ZDHHC8, XIRP2, SKA3, GTF2A1-AS1, PLEKHA4, PAPSS1, NFYC, TTC16, WASHC2FP, RN7SL68P, SERGEF, CUTALP, LOC124906712, CFTRP2, RIMS4, ENSG00000232925, SEC23B, BATF, RNU6-55P, LOC101929536, AC010320.3,
RPS5, PMP22, ENSG00000177738, KRT89P, SNORD105, TEX10, GYG2P2, LOC124900775, TIMM23, TAF2, OCM, ENSG00000283590, GPR146, AC021785.1, COL5A1, AL513314.1, DIS3L2, NDUFV3, EIF2S1, ENSG00000226226, ZDHHC11, PRRG2, ENSG00000283321, HUS1, AC067960.1,
ENSG00000261514, FZD4-DT, CTNNBIP1, ENSG00000258107, MIR4482, LINC01973, ENSG00000239218, SCNN1G, TUBB2A, DOK3, IFT27, TMC6, PPP1R13L, SERPINF2, UGGT1, ZNF264, LINC00460, AC100791.3, LINC00921, ENTPD3-AS1, NDUFAF5, AC010336.3, CARD11-AS1, LRRC37A6P, SKAP2,
PLXNA3, ID2, ROPN1B, LNX2, RABGEF1P2, PRKAR1B-AS2, ING4, PPP1R3A, TNFRSF10B, COL16A1, AC090409.2, ENSG00000254765, RNA5SP239, SLC25A36, FPR2, LOC107984970, ENSG00000276805, SMURF2, ACAD8, HMGCS2, MIR6731, VWA3B, ENSG00000225880, CEP57, ABCA10,
INTS6-AS1, IDNK, PTCH1, SLCO4A1, ENSG00000267654, IL17D, ZNF41, VN1R93P, RPS27A, LINC01204, RAET1K, ATP5MJ, ENSG00000224807, ENSG00000276055, CNDP2, RSBN1L, GDNF, SKOR1, KCNH3, THAP2, GATA3-AS1, ACVRL1, LINC00471, LOC100419685, ENSG00000229992,
CRYGS, GRIK3, AC090360.1, TIRAP-AS1, AC010198.1, NIM1K, TRIM5, ENSG00000004866, PGF, MAGOH-DT, GBP1, ENSG00000258077, EXOSC6, BMP1, ITM2C, LIF-AS2, AC053503.5, ALKBH3, LYSMD4, H4C4, ENSG00000231404, DUT-AS1, APH1A, DFFB, SFXN2,
ARVCF, ENSG00000228340, AC233728.1, MMP2, GABARAPL2, LYRM1, PHETA1, LRFN4, LOC124900242, PRKAR1A, AMACR, RNU6-775P, TSLP, THBS4-AS1, RPL7AP12, SIRAL2, MIR6782, CTSS, GEN1, S100B, ADAMTS12, ENSG00000243864, LRP10, AC104662.2, KIAA1586,
UGT3A2, KPNA2P1, PEX1, ENSG00000279106, PTENP1-AS, ZNF678, KAZN-AS1, CAPN8, WDR25, CCDC124, PPP1R3C, SRRD, LOC105373757, ENSG00000233720, SFXN3, POFUT3, DHRS4, TRIT1, HAS2, SERINC4, MRPL4, RN7SL398P, LINC03052, AL365436.2, ENSG00000279600,
WDCP, FKBP8, ZNF843, BTF3, INO80D, ENSG00000215296, KCNIP2-AS1, RPL26P2, THRA, RPL7AP22, FRS2, GANAB, NIPSNAP3A, RBP7, DNASE1L2, RPS25, PSME2P3, DPPA5P2, ENSG00000255663, PIKFYVE, AL158071.5, AC025031.3, LINC02501, ARHGAP21, PARK7,
FUCA1, SKIC3, EPB41, PPIAP30, CBLN1, NAV2, TRAV13-1, ANKMY2, AC134407.1, LINC00393, SACK1A, HOXC13-AS, DANCR, AHCYL1, ZNF622, CCT2, SAP30, MED25, AC084879.2, PTMS, NREPP1, TOP3B, TTC5, ENSG00000215283, LRRIQ3,
LZIC, ENSG00000233665, ZNF316, ENSG00000258540, ENSG00000273299, FBXO44, RNA5SP442, GSTM4, RNU1-5P, BORA, HEPACAM, MLECP1, ENSG00000233333, HMGB1P23, AC006449.2, GRAMD4P7, ENSG00000270287, ACHE, PDYN-AS1, RASGEF1B, AIM2, PAFAH1B3, CABLES2, PTCD2, WASHC3,
ANXA8, ROGDI, ENSG00000271484, EHF, ZNF708, RPF2, CEP55, ANO2, METTL2B, ENSG00000228918, ENSG00000248861, FKBP15, IFIH1, ISL1-DT, LOC105373418, ETNPPL, GPR143, DYNLL2, LPIN2, CCDC3, ENSG00000244879, AC006449.6, SPIRE2, TMSB15B, MIR6804,
ABCA11P, ENSG00000230882, TRAPPC1, RNU4-41P, MIS18BP1, SYP, OR51P1P, GGT7, ENSG00000233143, AGGF1, RNA5SP86, GSDMC, SLC15A1, KIAA1143, AL139420.2, TBCC, FAH, LRIF1, AC083836.1, PRPF6, ENSG00000226330, ENSG00000233937, FKTN-AS1, CCDC38, ACVR1,
WDR5B, BLOC1S6, BTBD19, AL691403.2, CATSPERE, ENSG00000253603, RESF1, OGDH, GEMIN8, AC092112.1, PFKP, AC118755.2, RADIL, SPOCK1, NUTF2P6, ZDHHC18, RNU7-61P, RABAC1, ENSG00000248101, ATP10B, CERCAM, KCNH5, FDX2, MIR3936HG, LOC100420514,
LRR1, RPL7, KHDRBS1, ENSG00000264589, LYPLAL1, NAP1L4, AP001107.3, AC010280.3, E4F1, AL359182.1, AL355001.2, CRB3, TC2N, SLC37A4, RAB33B, DICER1-AS1, GHR, ENSG00000233730, AC069213.1, PATZ1, AC016152.1, LINC00635, SEMA4B, NCK1-DT, NUP50-DT,
MKX, AL445288.1, MYC, HEXIM1, ZIC3, ULK3, SLC7A2-IT1, ENSG00000279294, AC104985.1, AATBC, ZC3H8, CRYAB, TMEM265, LTF, SMYD2, MIR4795, ZNF282, DRG1, GCSH, CDYL, MINAR1, AVPR1A, ADORA1, ENSG00000240108, ENSG00000259755,
LINC03133, LINC01134, CLMP, LRRC37A17P, ENSG00000116957, FBXL14, ENSG00000268193, MCM7, WNT4, FRYL, MBD5, PPP2CA, FAXC, AC022201.2, COMP, DRC8, MIR5589, SESN3, DDX39B, COPS6, ENSG00000204060, AL357127.1, DOCK2, RNU6-592P, AFG2B,
OR4C3, AC015911.9, THUMPD1, ENSG00000262402, ENSG00000241721, ENSG00000258568, ENSG00000259003, ZNF610, AC087273.1, DUSP23, SLC67A1, NDUFAF2, AF230666.2, AC005759.1, LINC02608, ENSG00000258611, AC112907.1, ARFGEF3, CCK, ZNF564, RNASET2, ENSG00000255125, TTTY15, POMK, XRRA1,
PSCA, AC022395.1, AL512288.1, PHLDA1-AS1, BUB3, ENSG00000269590, WRAP53, DENND1B, ENSG00000230024, BCAN-AS2, ZDHHC2, DLGAP2-AS1, LMAN1L, ENSG00000214659, IFRD1, KMT5A, RPS18P5, PSMA6, SAA2, NLRC4, ENSG00000215512, GDF15, SNAPC4, FBXL7, SPIN1,
TEX36-AS1, SSPN, LINC01359, ZXDB, DNASE2, TCEA2, AC135050.4, SV2C, C19orf33, EMC10, GRK3-AS1, RNU6-1244P, NPC1, ZNF101, MRPL30, BAG6, MIR6893, AC010280.1, STX4, AC092336.1, ENSG00000253312, IFT172, POMT2, PDE11A-AS1, TBC1D14,
CTSH, CNKSR3, PIGP, ENSG00000237672, ING2, ENSG00000255128, NDUFB2-AS1, R3HCC1, ENSG00000267477, NOS2, MEIS3, CABIN1, NISCH, HIKESHI, RAB30, AC126773.3, C8orf48, LETMD1, MPV17L, AL049794.2, MBNL1, SYDE2, GSAP, PRRC2B, ACTN1-DT,
ENSG00000254182, ENSG00000280400, ENSG00000232627, SCARNA4, OAZ1, CCDC28A, ENSG00000258571, ZNF284, AGBL4-AS1, INSYN2A, AL022322.1, LOC100505942, SCAMP5, CAMK1D, ASGR1, PPP4R1, AC005863.1, RN7SL346P, AC113194.1, RASAL3, MRGBP, USP43, SERPINF1, ENSG00000122043, GJD2-DT,
CLINT1, SHOX2, TAX1BP1, PDIA6, ENSG00000264545, FIGNL2, CYFIP1, PITPNM1, NDUFAF7, OR2A14, LINC01817, PTGDR, TCF7L2, IAH1, NUDT7, TECR, PIERCE2, PNO1, EFNA3, NIT1, FAM53A, EGLN3, FAAP20, ICA1L, ENSG00000227543,
DGLUCY, ACO1, MC3R, PCDHGB6, C15orf61, EBF1, ENSG00000250640, ENSG00000205682, DEAF1, GPS1, SCN11A, AC027031.2, PAAF1, CHD1L, MAIP1, IFNAR1, ENSG00000241990, AC009432.1, FCGRT, SDK1, THSD4, PTMA, NPHP3, ENSG00000254332, TBC1D23,
CRACR2A, ENSG00000271027, HNRNPF, ZNF776, TOGARAM1, PTPN5, ZNF558, LOC102724700, AC093585.1, ING1, ZBTB48, S100A16, SRSF4, TMEM132A, C11orf98P3, ZNF782, EMILIN2, SLC25A10, ENSG00000273018, SECISBP2L, PPM1A, RPL9P19, RPL7L1P8, DAZAP2, GRAMD1A,
ENSG00000237065, HOOK2, C5orf15, ENSG00000280321, SNHG1, ADGRF3, LDLRAD4, C1orf174, FAM86EP, ARHGAP42P3, ERAP2, SBDS, WDR53P1, ATXN2, TEX9, OR51Q1, TUBAP7, TES, UTP11, CAMSAP3, MSI2, MRM3, ENSG00000272894, AC084824.4, TADA1,
RBM8A, SECISBP2, KHK, ADAM8, GOT1-DT, RWDD2B, APBB3, AC100786.2, B4GAT1-DT, ENSG00000271040, LOC101928994, SLC2A4, MIR6070, C16orf95-DT, VIPR1, MMP12P1, DECR1, ACYP2, ENSG00000213438, AL121761.1, SPIN3, ECHDC1, LBX1-AS1, HOOK1, MIR219A2HG,
SYT17, ENSG00000231504, GPR20, IK, AC013472.2, NAPRT, TEKT3, ENSG00000223475, DNAH2, ZNF767P, H4C8, LINC01587, CEP131, RNU1-124P, WDR70, CHMP5, CDKN2B-AS1, PLA2G2E, E2F6, MAP4K3-DT, NFATC2IP, MTHFD2P1, DDX12B, TRAV30, ENSG00000267314,
ENSG00000257288, ENSG00000254670, SV2A, SIGLEC1, HARBI1, MIA3, ENSG00000259441, KRTAP9-3, NR6A1, STARD3, ENSG00000226557, METTL3, ENSG00000224110, ENSG00000225264, GNPAT, AC022929.1, CHURC1, FDXACB1, PRMT2IP, PXYLP1, PAM, PLA2G4B, HELQ, HSBP1L1, AL117335.1,
BCO1, TNFRSF10A, TMEM38A, CST9LP2, CTU1, TTC21B, OASL, MYRF, HSD17B12, PIGR, CYP3A52P, ENSG00000229830, FAM178B, NCAPG, ENSG00000279919, ALOX12B, AL161421.1, MIR4659A, MOB1B, SIPA1, MAP7D1, JADE2, RNF149, CSRP2, LAMTOR4,
CASP4, AC026470.3, SNRNP25, SGK1, RPL37A-DT, KRT25, ADAM7, LRRC26, TMEM97P1, HMGXB3, PLCE1-AS2, SNORA84, TTC23L-AS1, ENSG00000270798, INHBA, ENSG00000283143, LOC100420127, SEPTIN7, AC123595.2, MYH10, ELOVL2, H2AC13, ANO3, SEC1P, CFAP96,
ZFYVE1, SELENOOLP, SRSF9, ENSG00000229910, KRT18P12, ZHX1-C8orf76, TIPIN, CACUL1, ENSG00000248727, ENSG00000282885, RARA, PSMD10P3, SHPRH, IFNA14, ZNF583, LINC01176, ZNF683, C16orf46, ZFP41, COX20, SLIT2, AC087292.1, PTPN14, PTPRO, AC138646.1,
ENSG00000232725, MBTPS2, ENSG00000225183, KAT6B, AC012339.1, MIR3928, RNU6-951P, MAGOHB, ATOSA, ENSG00000170688, AC092127.1, LPIN3, RELT, ZNF225, THUMPD3, CASC18, LNX1-AS1, ZSWIM3, ZNF283, PANX3, CYP46A1, EIF2S3, PLAGL1, ENSG00000267125, ENSG00000279524,
FAM120AOS, TMCO1, IPO8, PRRT3, AC004771.3, VPS72, AC008940.1, CEP164P1, LOC105374593, RPS2P53, OR8B4, ENSG00000249494, ENSG00000273701, C17orf75, SLC26A5, ZNF550, CTDSPL2, ENSG00000105889, SMBD1P, PLA2G4F, LOC124900356, NPFFR1, NRL, RFNG, MIR22HG,
HS1BP3, TXNDC16, MEGF11, RP1L1, OR51H1, EHD1, ENSG00000253630, LY75-CD302, WASF3, ETFDH, BEND7, CXCL3, CFAP46, AC131212.1, RNF168, CNST, LINC02321, ENSG00000111850, STOM, CLCN2, ENSG00000260233, STK17B, ARHGAP11A, ATG10, ENSG00000277269,
PIRT, ENSG00000168852, OR5D13, FRMD6, ENSG00000236420, ENSG00000231822, MTCO1P18, MIR4802, BCAM, GDI2, ANKRD36B, AC010333.3, ZNF654, ENSG00000237039, AC133528.1, DBI, MED13L, TTC23L, ENSG00000234692, SPATA2L, AC015912.3, VASP, TMEM269, TECPR2, OIP5-AS1,
CENPC, PPP1R26-AS1, CTRC, AC017083.1, ZNF830, CCDC162P, ENSG00000229046, TNFSF14, CAPG, SLC41A2, SAG, AC121761.2, SOCS5, EWSAT1, CRYBG2, NEK5, MFF-DT, ZBTB41, GID4, PANK3, TMEM191A, POLD2, SPOUT1, CCDC200, RXRB,
ENSG00000262660, ENSG00000271086, RPS7, ENSG00000237021, DIPK1C, ENSG00000280575, ENSG00000254100, IGDCC3, TDG, ENSG00000205971, JADE1, ZBED5, TAT-AS1, TSACC, NAB1, MTARC1, AC008063.2, ENSG00000265356, ABRAXAS1, AL139317.3, DHH-AS1, KCNA2, LINC01816, IRAK1BP1, EIF3F,
ENSG00000218274, ZFR, TMEM169, ENSG00000238168, ENSG00000203804, PGBD4, RNU2-37P, ETS1, CFAP58-DT, ENSG00000274328, MIR570, SNORA18, ENSG00000261759, TNFAIP3, ENSG00000238215, AL023806.1, MPHOSPH9, RPL21P57, S1PR4, AL449266.1, SNORD100, OOEPP2, ANAPC11, ENSG00000242771, IMMP2L,
MIR6753, AC106799.1, UFSP2, FAM117B, EMID1, TEX36, MSANTD4, DPF3, CDC25C, NXF1, MIR5700, HNRNPA0, MIEF2, HMGB1, SLC22A16, STK33, AC091729.2, SLC25A19, ENSG00000235088, GTF2F1, ENSG00000281741, DAND5, ELOBP1, BTBD6, ECHDC3,
AL691420.1, LINC01915, GOLGA3, EIF2AK3, ADORA2A, LINC01508, TAFAZZIN, AL139384.2, CYP39A1, ENSG00000278874, PRR5-ARHGAP8, SERPING1, ALG1, PDCD4, TEX47, SHCBP1, ENSG00000271423, ENSG00000240429, COX6CP14, SH3BP4, ENSG00000278887, PRDM2, ENSG00000219784, CNOT2, GORAB-AS1,
MIR200A, DHX15, LMO7-AS1, PATJ, NMT1, JMJD1C-AS1, LINC01271, AL844908.2, CHAT, CNKSR1, PTCHD1, RSL24D1P3, PRDM4, FAM21EP, NYAP2, MYBPHL, DENND4C, RN7SL39P, TOE1, OR2V1, PRDM16, RNU6-571P, EXOC5, BHLHE40, RANBP1,
WDR37, LOC124901165, ENSG00000266003, ZNF568, KPNA4, WDR54, TMEM147, ST8SIA1, CEBPB-AS1, LINC00917, ENSG00000270618, IDUA, AMN, PDE2A-AS1, PLSCR4, NAA50, CHDH, FKBP4, PLBD1, ATF7, ENSG00000246334, LUZP2, ADGRG7, RABGAP1L-DT, ENSG00000277971,
ENSG00000279218, ENSG00000243193, LINC00871, NCAPD2, CALM2, LINC01276, AC006511.4, CEP95, ATP5MG, MOB4, ENSG00000270868, PRR14L, ENSG00000280332, PHF10, TSPOAP1, AJ009632.1, ENSG00000250629, MANEAL, ANKRD2, SLC39A3, INTS12, AC104123.1, SMIM14-DT, ENSG00000249051, NUFIP1,
RNF103, SUDS3, ANKRD54, ENSG00000267228, G2E3-AS1, TSFM, CSGALNACT2-DT, LOC124900326, AL022322.2, ATG3, SLC7A8, ENSG00000250602, NDRG4, ENSG00000273340, AL365356.1, LNC-RHL1, FRRS1, AC093503.1, ARNT2-DT, LOC107985222, LINC01431, TNS2, ENSG00000256500, KCNG1, BFAR,
Z98885.3, ACY1, EIF2A, FOXJ3, ZMYM2, ANKZF1, PILRB, NR3C2, ENSG00000277907, AL512488.1, PARD6B, DUSP7, TMCC3, ENSG00000231991, CCNT1, AC017104.1, SLC7A6OS, AP3B1, CLUHP3, ZMYM5, CPSF4, AC080078.1, PCDH7, PITPNC1, AC242426.2,
ENSG00000264772, ENSG00000185960, THG1L, AC011481.1, ENSG00000230955, FYB2, PFKL, WBP1, SYNC, ENSG00000223899, ZFAND2B, SLFN13, CEP192, FAM237A, RUNDC3B, ZNF84-DT, ENSG00000254170, IL4I1, LOC105371009, ENSG00000274732, PTPN11, IL6R, LOC283038, SLIT1, EPRS1,
WDR53, CD247, BBLN, ENSG00000228430, AC022916.1, TASOR2, GLO1, STAMBP, ENSG00000249002, ENSG00000266473, VDAC2, MRPL58, KCTD13, GAS2L3, LOC124903372, PPP1R3B-AS1, PARGP1, HMOX1, MIR1202, RNASE11, MPST, AC008895.1, C12orf42-AS1, NTRK2, ENSG00000255093,
NDUFA3, MFSD8, ENSG00000115239, MRPL50, AC138932.5, ENSG00000271758, UQCRHP1, ENSG00000280376, TRIM39, HNRNPDL, VEPH1, PARP9, NR2F6, LOC102723838, KATNB1, EPG5, AL162632.3, ENSG00000249378, ENSG00000249540, ELP3, ENSG00000267005, MLLT6, MTATP6P8, VWA2, DNLZ,
AC078880.2, ENSG00000205794, RNF212B, SPEF1, AC017100.1, AC024267.6, RNU6-657P, HSPBP1, DIMT1P1, MAPKAPK5-AS1, CHD8, KLF2, ARHGEF3, TNFSF13, MANBAL, PRSS16, AC005393.1, AL355490.2, TPM1, ENSG00000225173, MSL1, AC098850.2, ENSG00000237436, UVRAG, COX14,
COPS8, AC097641.2, ENSG00000253225, RN7SKP130, ST7-AS1, CHMP4A, COL9A1, SPEF2, ENSG00000108958, MTCH1, FOXI1, SLC46A1, STAU1, C2orf69, BZW1, F2RL1, ENSG00000242531, SSR3, LOC124904039, PDE2A, CENPL, TREML1, RPL7AP66, PDCD6IP, ENSG00000229834,
SUCO, ADGRB1, ENSG00000275645, ZNF91, TPSG1, RNA5SP465, DPH2, SLC6A4, UTS2B, SYNDIG1L, SULT1A1, SACK1E, NLRP5, CDC14B, PRR27, LOC100419762, LRPPRC, IRF5, GATAD1, ZNF235, HSD17B1, DNAJA2, EFTUD2, ENSG00000250519, SOX6,
DBF4, PAX2, ENSG00000261553, LZTS2, LOC105374910, PPP2R2B-IT1, GTF2H5, TRAJ41, NENFP3, AC103987.2, NFE2L1-DT, HMGB1P19, OXA1L-DT, TPD52, AL731577.2, PCNP, LOC124900517, AC087500.2, SYT3, MAPDA, ENSG00000228791, CCSAP, DPM1, CDH15, DSTYK,
AC074389.3, MIR5702, PHB2, RPS20P28, AC233309.1, PGAP6, THOP1, ROPN1L, WNK2, NCALD, RN7SL547P, LIPA, ENSG00000258044, ZIC2, ENSG00000258657, ENSG00000232046, RNF215, MIR548AT, KRTAP5-AS1, GLRA3, ABCB6, MKRN3, SOX2-OT, RFX4, ZBED2,
ENSG00000283515, RBM4, ALDH3A1, P3H3, MTMR2, UFL1, TGIF2, ING3, GINS1, ENSG00000260776, SLC45A4, PTPRG-AS1, AC011726.2, AC010336.2, AC026368.1, SLC52A3, ZNF23, NLRP2, RPL12P12, LINGO1, LOC100421364, DNAL4, CIP2A, PLCD1, ENSG00000273432,
SEPTIN11, ENSG00000251151, TCF3, CBR1, ORMDL1, SMIM30, AC068768.1, GPR176-DT, ENSG00000257953, ENSG00000274430, ENSG00000225226, AC016405.2, EFCAB14, ZNF746, RNU6-181P, BBS9, ENSG00000256167, ARSA, ENSG00000231398, ENSG00000259242, CCDC86P2, ENSG00000269945, C11orf24, AC074131.1, DYRK4,
PIK3IP1, ENSG00000186232, ZFAND2A, PDE6D, GPR158, GNAS-AS1, SIKE1, RASAL2-AS1, PHLDA3, CHSY3, WDR17, AC013480.1, LCA5L, DDOST, ENSG00000279166, ENSG00000244480, LINC00665, LHX9, ITGA3, CMPK1P2, ENSG00000235424, CDHR2, EPN2-AS1, ENSG00000213126, ENSG00000283411,
ENSG00000279022, LINC00385, MTCL2, MRPL13, RPRD1B, ZSWIM7, CRACDL, EMP1, AL133520.1, GALE, RIIAD1, BEAN1, POR, ADAMTS16, FOS, SPRR1B, ENSG00000259615, BUD13-DT, PLA2G4D, AC008738.3, RNU6-566P, KIF9, OSTC, CDH4, ENSG00000225398,
LOC100287290, PPP2R1A, PREB, ITPRID1, PROSER2, LYPD5, PATL1, BCAP29, KIF2C, ELN-AS1, DTWD1, HMGB1P13, AL161772.1, RHEX, IL10RA, VCAM1, CPOX, C5orf34, MTRF1L, ENSG00000237380, ENSG00000270607, GCAWKR, GLS, LOC100288208, PTK2B,
PTBP2, PPCS, ENSG00000236021, SLC38A11, PPIAP49, FAM131A, COL25A1-DT, HOXD1, GEMIN7, TRGV5, ROSSALIND, MIR3150BHG, DFFA, ERCC6, RGCC, LSP1, CCDC22, LOC124905951, WFDC2, RNU6-522P, ARHGAP5, SSB, GNAO1, DPEP1, SEC61A2,
RFX2-AS1, TFEB, AP001781.1, SHANK2, ENSG00000279347, AC027117.1, PCCB, AP003096.1, ENSG00000199420, AC091849.2, HDHD2, PCNX4, RING1, RCN1, PPP1R15A, SMAGP, LINC00240, AC019131.1, VSIG10L, IGSF9B, SACK1G, RFKP3, DDX20P1, STYXL1, MOAP1,
SMIM14, AC034102.7, RPS26P49, RABGGTB, GPR87, LRIT2, ZNF232, C2orf68, AL354824.1, MAP1A, PIM2, SPART-AS1, HTR7, BRD8, BRD2, ENSG00000221042, AC079760.1, FIBP, PGLYRP1, SNORA65, SNORD45C, ENSG00000220739, NDUFAF4, TIAM1, ZNF808,
NPAS1, RELA, ENSG00000224007, MRPS10, POPDC3, ENDOG, ZNF225-AS1, MIR203B, AL080276.2, POLRMT, AC004801.6, PLEKHF2, PARP14, MAZ, MED20, ENSG00000228055, AC080129.1, AC004080.4, C8orf88, ERN1, GINM1, MIR634, ZSWIM5, ENSG00000259320, PXMP4,
LOC100533631, LOC401913, HMGCS1, ENSG00000279067, AL354707.1, NOC2L, MIR4293, SLC39A8, AL512770.1, ANKRD13C, SMNDC1, SERTAD3, ERGIC3, Z98752.4, SNHG20, ITFG2, FAM186A, AFG3L2, AC005262.2, TIGIT, ODAD4, ENSG00000275945, COX18, MYO15A, HENMT1,
POP4, FAM193B, HCP5, PLA2G15, AC022154.1, CCDC7, ENSG00000222744, ENSG00000232983, AC134772.1, PDCD5, LINC00993, MIPOL1, MYO1D, AC100810.3, YBEY, RAD21-AS1, QSER1, IFT52, ARPC1AP1, RRBP1, TENM3, C2orf42, EXOC4, METTL25, FAM66C,
ELOA3D, STC2, PEX12, ZNF557, RPL10P12, ARRDC1-AS1, ICMT-DT, FZR1, KCTD2, DUSP13B, PACRGL, CNTNAP1, AMIGO1, PI4K2B, FBXO17, FAT4, CCNYL7, SIPA1L1, KDM5A, NXNL2, DPY19L2P3, ENSG00000258186, ENSG00000231424, AC012409.3, NDUFC2-KCTD14,
NUDT6, OXGR1, LIM2, LOC339685, ENSG00000255585, ENSG00000272721, ACTL10, UBXN8, WASHC5, LOC124900353, RABGAP1L, PERM1, ENSG00000234695, AL157392.5, CIMIP1, RNF182, RNU6-10P, STK24, CAPS, DPY19L1, AC064834.1, TRABD, BBIP1, AC005618.3, ENSG00000233442,
ENSG00000259066, NRXN1, ENSG00000251373, BNIP3P14, LINC02617, SERPINB8, SHKBP1, SLC35E2B, RN7SL692P, ANKRD10, CCDC27, RPL32P32, HSH2D, NR2F1-AS1, MDFIC, AC024132.1, FAIM2, USP29, FNDC11, PIN1-DT, NHSL1, BAG4, OR52A1, ENSG00000249673, PCDH1,
RNF34, LINC02560, LINC02729, NCOA1, HIVEP1, ENSG00000226519, MBD3L1, ENSG00000214189, APOLD1, ZNF121, CLTB, MESP1, MRM2, ARSK, TMEM214, RANBP3, PSME3IP1, CLSTN1, ADAR, RNU4-80P, C19orf53, COX4I2, SOX2, B3GALT9, PSMD7,
RNU6-1028P, ENSG00000259459, MTR, YBX1P7, SIRT5, KIFC2, XRCC5, ENSG00000229519, BNIP2, LOC105375233, MIR5689, ENSG00000270249, TTBK1, SLC36A1, EMC2, RAP1GDS1, ACTR3, ZNF319, CDK2AP1, MIOS, TANGO2, RNA5SP282, TRMT10C, TTTY14, ENTPD6,
ENSG00000261094, POU3F3, ENSG00000268133, CTSL, CHCHD2, ENSG00000228663, ENSG00000198948, SLC12A1, MBLAC1, AC084262.1, RNU6-917P, RRP1, DPPA4, CDH8, ADORA2A-AS1, LIN28B, ENSG00000279598, FOXK2, FCAMR, VN1R108P, EXOSC4, AC021739.5, ATG101, ENSG00000248993, FHIP1A,
NOP35P1, DORIP1, LRRC8D, MAP3K7CL, ENSG00000279806, ENSG00000258971, ZNF875, TPM3, TMEM69, LINC02941, USP12, ATF1, MRPL36, KYAT3, MAP2K7, CR1L, AL138885.2, SZT2, TMEM38B, TRMT61A, SPMIP10, IL22RA1, ENSG00000268784, RRP12, ZNF593,
SNX1, PRDX5, FDX1, SEMA4G, HMGN2, IFNLR1, SFTPC, POGK, ENSG00000271741, ENSG00000120709, B3GALNT1, CTB-30L5.1, TMEM123, SCYL3, SNORA15, NUCB1, SIRPA, ZNF226, ENSG00000206828, GFRA1, GIT2, KBTBD3, SNHG3, ECE2, SEL1L2,
ENSG00000270332, RBM15, TMTC3, GPR160, CNTN2, IGSF23, AC087289.5, SHISAL2B, ENSG00000250850, COBL, LIG3, CYB5B, DAZAP1, ENSG00000270136, ENSG00000215440, HM13-AS1, PKDCC, GS1-24F4.2, NDUFV1-DT, MRPL33, MT-ND2, ZNF883, WWP2, ERBB4, ENSG00000267282,
ENSG00000236928, CCDC169, ENSG00000232504, KIF1A, TRIM50, PACSIN2, RN7SL50P, SNIP1, AC019130.1, CD4, MRPS7, RNU7-27P, AC134043.2, ENSG00000242073, RNU1-72P, IGF2R, ENSG00000272888, EMP3, ZNF541, NHLRC4, PARVB, CDH22, MCC, COMMD8, AC139149.1,
ENSG00000267751, MTMR4, PIGL, MRPS5, MPP3, PSMG2, ASCC1, ENSG00000254131, BECN1, PHLPP1, PPP3CA, INPP4A, ZNF790-AS1, TZMP1, ENSG00000280396, UBQLN1-AS1, IKBKB, ENSG00000257444, ELOVL4, LEF1, ENSG00000237352, ELOA-AS1, ZSCAN30, ENSG00000256292, ENSG00000259700,
CHRD, MFGE8, AC127459.1, RAG1, DHRS1, EIF6, STEEP1, ENSG00000252192, CNGA1, DDAH1, PALMD, ACSS3, PCBD2, ITGB8, MRLN, FABP3, AC022784.3, SOCS4, TBC1D19, RNU7-41P, TMEM154, SAMD3, MIR548N, CEACAM7, AC243965.2,
RESP18, ENSG00000280717, ZNF506, POC5, LYSMD3, BTBD10, MIOXP1, GPR107, SAMD4A, GSDMD, ENSG00000218173, ENSG00000282728, ENSG00000238092, STRA6, RPS8P7, AC104472.1, RAVER2, TIAL1, ATP5PB, AC092807.3, FAM227B, ENSG00000223508, MAP3K9-DT, HSPA5P1, TCEAL1,
ACTA1, PDE4A, AC024909.1, MPHOSPH8, EIPR1, ATG14, PPP1R1B, NUP214, SERPINB10, KNSTRN, ECM2, RPS26, FKBP9, PPP1R1A, SSH3, KNCN, RPL12, OOSP2, HRH4, MSRB2, ASS1, PTOV1-AS1, SLC2A12, IGFBP1, XPO7,
MIR7-3HG, ENSG00000234062, GBA1LP, XKRX, TDH-AS1, PYCR2, RUFY1, LOC124903437, FBXO24, AFF1, WDR11-DT, TOP3A, SLC25A27, CDC50A, GLB1L3, HMGB1P35, TUSC3, FMN2, ENOPH1, ENSG00000259943, ENSG00000267322, DHRS7, TRIM80P, WNT7A, ADAMTS14,
LPA, PRORP, STKLD1, CFAP69, AC104564.4, MIR548H1, ODAD3, PKP1, MXRA8, DEFB4A, RN7SL126P, FMC1-LUC7L2, ENSG00000262587, TDRKH-AS1, VPS33B, IP6K2, ABCB9, PCF11, RPS27AP8, RNU1-146P, ENSG00000253273, SULF2, RTEL1-TNFRSF6B, COPS9, DES,
LINC01565, ENSG00000269755, ENSG00000230695, PKHD1L1, RRAS2, CYLD-AS2, MIR130AHG, AC114956.3, ZNF682, THAP1, AC123595.1, IDO2, SUV39H2, GDI1, UBE2E1, MIR205HG, CAPZB, SNORA13, LOC105375268, DRC10, ENSG00000257514, MALAT1, SIX5, ACP1, AC133550.3,
ENSG00000231550, GGTLC1, ACAD11, KCTD19, DTX2, KRT18P7, CLEC10A, ENSG00000254678, MAOB, WDR18, CPSF2, VGLL3, BMP4, PYCR1, RPE65, MGAT2, AL158032.2, AC011731.1, LOC153910, HES5, ASTE1, ENSG00000262304, RPL10, ENSG00000244153, SH3PXD2A,
CIDECP1, HID1, ENSG00000280040, GRPEL1, C1orf105, TRD-AS1, DENND3-AS1, TAGLN2, ABT1, RBP1, ANKLE2, GDE1, RIPK3, ENSG00000278275, AL118505.1, ENSG00000253182, MVB12B, ENSG00000233352, MIR598, SSUH2, ANKRD44, PIEZO1, PARN, CYP2T3P, TMEM51-AS1,
KDF1, ENSG00000254487, C20orf141, CLIP1, SGTB, ZNF736, MILIP, MIR320A, BET1L, DPM3, TMEM17, ENSG00000253135, ZNRF2, AC073316.1, LINC02843, SPRY1, BCL2A1, BSG, CHID1, SLC25A13, FCGR3B, ATP5ME, TRIM16, TNNI3, MBLAC2,
LOC124905013, AC025437.4, AC012513.1, PISD, ENSG00000275630, VEZT, ENSG00000258527, BPIFA1, ENSG00000229140, AP002360.2, MRPS27, MADCAM1, CABP7, IL6R-AS1, LPAR3, MTO1, GPAT3, UBE4A, AC244453.2, CAPNS1, DPP7, FURIN, RNU6-349P, ENSG00000257921, SHROOM3,
CEP57L1, SH3BP2, TDH, ENSG00000234494, LINC01097, MINDY2-DT, ENSG00000227383, GFUS, HDGFL2, CDK5RAP3, PRR3, ENSG00000249829, SEPTIN2, JUND, AL023803.3, ENSG00000276664, SPINK13, KBTBD4, AL445490.1, ENSG00000238132, ENSG00000228665, UBE2B, AGAP1, NRAD1, AMBRA1

Factor: SNAI2 (snail family transcriptional repressor 2)
